Kdm5c (lysine demethylase 5C) (part 2 of 2)
Mus musculus, TFLink, small- and large-scale evidence

Targets, continued:
Ncapg2, Ncbp2, Ncbp2as2, Ncbp3, Nceh1, Nck1, Nckap5, Ncoa7, Ncor2, Ncs1, Ncstn, Ndc1, Ndc80, Nde1, Ndfip2, Ndn, Ndor1, Ndrg3, Ndufa13, Ndufaf4, Ndufaf5, Ndufaf7, Ndufb2, Ndufc2, Ndufs1,
Ndufs2, Ndufs3, Ndufs4, Ndufs8, Nebl, Necap1, Nectin3, Nedd4, Nek11, Nek4, Nek7, Nek9, Nelfa, Nelfb, Nemf, Nemp1, Nemp2, Net1, Neu1, Nf1, Nfasc, Nfat5, Nfe2l2, Nfia, Nfib,
Nfix, Nfkb1, Nfkb2, Nfkbia, Nfkbid, Nfkbiz, Nfs1, Nfyc, Ngb, Ngly1, Nhlrc3, Nicol1, Nifk, Nim1k, Ninl, Nip7, Nipa2, Nipal2, Nkapd1, Nkapl, Nkiras1, Nkiras2, Nktr, Nle1, Nmbr,
Nme3, Nme4, Nmnat1, Nmnat3, Nmrk1, Nmt2, Noazfp, Nob1, Noc4l, Nod1, Nol12, Nol4, Nol4l, Nol7, Nol8, Nol9, Nop56, Nop58, Nox4, Noxo1, Npat, Npc1, Npcd, Nphp4, Npm1,
Npnt, Nprl3, Nptx2, Nptxr, Nr1d1, Nr2e1, Nr2f6, Nr4a1, Nrbf2, Nrep, Nrg3, Nrg4, Nrip3, Nrp2, Nrros, Nrsn1, Nrxn1, Nrxn2, Nsd2, Nsfl1c, Nsg1, Nsg2, Nsmce2, Nsmce3, Nsrp1,
Nsun2, Nsun3, Nsun5, Nt5c, Nt5c2, Nt5c3b, Nt5m, Ntm, Ntmt1, Ntrk2, Ntrk3, Nuak1, Nuak2, Nubpl, Nudcd1, Nudcd3, Nudt16, Nudt18, Nudt19, Nudt6, Nudt8, Nudt9, Nuf2, Nup107, Nup205,
Nup214, Nup37, Nup42, Nup50, Nup85, Nup88, Nup93, Nwd1, Nxpe3, Nxt1, Oaf, Obi1, Odad1, Odad3, Odad4, Odc1, Odr4, Ogdhl, Ogg1, Ogt, Oprl1, Optc, Or7e176, Orai3, Orc3,
Orc4, Ormdl1, Osbp2, Osbpl5, Osbpl9, Osgep, Osgin2, Osr2, Ost4, Ostf1, Ostm1, Otub2, Otulin, Otulinl, Otx1, Oxa1l, Oxct2b, Oxld1, Oxr1, Oxsm, Oxsr1, Oxtr, P2rx3, P2rx4, P3h1,
P3h2, P4ha1, P4ha2, P4htm, Pa2g4, Pabpc1, Pabpc4, Pabpc4l, Pacrg, Pafah1b2, Pafah1b3, Pafah2, Pagr1b, Paics, Pak1ip1, Pak6, Pakap, Palld, Pals1, Pam, Pan2, Pan3, Pank3, Pank4, Panx1,
Paox, Papola, Pard3, Parp11, Parp9, Parpbp, Pate2, Patj, Paxip1, Paxx, Pbk, Pbrm1, Pbx3, Pcbp1, Pcbp3, Pcdh1, Pcdh15, Pcdh9, Pcgf2, Pcgf6, Pcid2, Pcif1, Pcm1, Pcmt1, Pcmtd1,
Pcna, Pcnx4, Pcsk1, Pcsk4, Pcyox1, Pcyox1l, Pdcd10, Pdcd2, Pdcd5, Pdcd6ip, Pde10a, Pde11a, Pde1b, Pde4a, Pde4d, Pde4dip, Pde8b, Pdgfc, Pdgfra, Pdhx, Pdia4, Pdik1l, Pdk1, Pdlim5, Pdp1,
Pdrg1, Pdss2, Pdxp, Pdzrn3, Pebp1, Peds1, Pelo, Pemt, Per1, Per2, Pex11a, Pex12, Pex5, Pex6, Pfkfb1, Pfkfb2, Pfkfb3, Pfkfb4, Pfkp, Pfn2, Pfn4, Pgam1, Pgap3, Pgd, Pgk1,
Pgm2, Pgrmc2, Phactr2, Phb2, Pheta1, Phf13, Phf14, Phf20, Phf3, Phf7, Phip, Phkb, Phlda1, Phlda3, Phldb2, Phlpp1, Phospho2, Phtf1, Phtf2, Phyhipl, Phykpl, Pias3, Pias4, Picalm, Pick1,
Pierce2, Piezo2, Pigc, Pigg, Pigh, Pign, Pigp, Pigq, Pigt, Pigv, Pigw, Pih1d2, Pik3cb, Pik3ip1, Pik3r2, Pim3, Pink1, Pipox, Pitpnb, Pitpnm2, Pitx3, Piwil2, Pkd1l1, Pkd2, Pkd2l2,
Pkm, Pkmyt1, Pknox1, Pkp4, Pla2g12a, Pla2g2c, Pla2g6, Plaa, Plaat5, Plag1, Plau, Plcb2, Plcd3, Plch1, Pld1, Pld5, Plec, Plek2, Plekhb2, Plekhg2, Plekhg4, Plekhm2, Plk2, Pllp, Plod2,
Plod3, Plpp5, Plpp6, Plpp7, Plppr4, Pls1, Plscr3, Plxna1, Plxnb1, Plxnd1, Pmm2, Pms1, Pms2, Pmvk, Pnisr, Pnkd, Pnkp, Pnldc1, Pnma2, Pnma8a, Pnpla3, Pnrc1, Pnrc2, Poc1a, Podxl2,
Pogk, Poglut1, Pogz, Pold1, Pold2, Pold3, Poldip2, Pole, Pole3, Pole4, Polg, Polg2, Poli, Polr1a, Polr1b, Polr1d, Polr2a, Polr2b, Polr2d, Polr2i, Polr2j, Polr2m, Polr3a, Polr3d, Polr3h,
Polr3k, Pom121, Pom121l2, Pomgnt1, Pomp, Pomt1, Pon2, Pop5, Pop7, Por, Pou2f1, Pou4f3, Ppa1, Ppa2, Ppan, Ppard, Ppat, Ppcs, Ppdpf, Ppid, Ppil6, Ppm1a, Ppm1e, Ppm1f, Ppm1g,
Ppm1k, Ppme1, Ppp1cc, Ppp1r12a, Ppp1r12c, Ppp1r15b, Ppp1r18, Ppp1r26, Ppp1r3b, Ppp1r3c, Ppp1r3f, Ppp1r8, Ppp1r9a, Ppp1r9b, Ppp2ca, Ppp2r1a, Ppp2r2b, Ppp2r2c, Ppp2r2d, Ppp2r5b, Ppp2r5e, Ppp5c, Pradc1, Pramel12, Prcd,
Prcp, Prdm1, Prdm10, Prdm11, Prdm15, Prdm16, Prdm2, Prdx5, Prdx6, Prelid1, Prelid3a, Prep, Prex1, Prickle2, Prim1, Prim2, Prkacb, Prkar2b, Prkch, Prkcsh, Prkdc, Prkn, Prmt7, Proser1, Proser2,
Prpf19, Prpf3, Prpf39, Prpf4, Prpf40a, Prps1l3, Prpsap1, Prr12, Prr14, Prr19, Prr23a2, Prrc2c, Prrg3, Prrt1, Prss36, Prxl2a, Psat1, Psd, Psd4, Psen1, Psip1, Psma2, Psma5, Psma7, Psma8,
Psmb5, Psmb9, Psmc1, Psmc3ip, Psmd1, Psmd11, Psmd14, Psmd3, Psmd5, Psmd7, Psmd9, Psme1, Psme3, Psme3ip1, Psmg1, Psmg2, Ptbp1, Ptbp3, Ptcd2, Ptcd3, Ptch1, Pten, Ptger4, Ptges2, Ptges3,
Ptk2, Ptp4a2, Ptpa, Ptpdc1, Ptpn13, Ptpn21, Ptpn5, Ptprd, Ptpro, Ptprs, Ptrh1, Pts, Pttg1ip, Pum1, Pum2, Pum3, Pura, Pus1, Pus3, Pwp1, Pxdn, Pxmp2, Pyurf, Qdpr, Qki,
Qpctl, Qrfprl, Qrich1, Qsox1, Qtman, Qtrt1, R3hcc1, R3hcc1l, R3hdm4, Rab1a, Rab21, Rab23, Rab30, Rab32, Rab33b, Rab36, Rab3d, Rab40c, Rab6a, Rab8a, Rabep2, Rabgap1, Rabgap1l, Rabggtb, Rabl6,
Rad18, Rad50, Rad51ap2, Rad51c, Rad54b, Rad54l2, Rad9b, Radil, Rag1, Raly, Ran, Ranbp9, Rap1b, Rap1gap, Rap1gds1, Rapgef4, Rarg, Rars2, Rasa3, Rasd2, Rasef, Rasgef1b, Rasgrp2, Rasl2-9, Rassf1,
Rassf5, Rassf6, Rassf7, Raver2, Rbak, Rbbp4, Rbbp5, Rbbp6, Rbck1, Rbl1, Rbm25, Rbm26, Rbm33, Rbm38, Rbm4, Rbm43, Rbm46, Rbm48, Rbm6, Rbm7, Rbmxl2, Rbx1, Rcan3, Rcbtb1, Rcbtb2,
Rccd1, Rce1, Rcn2, Rcor1, Rcor3, Rdh10, Rdh13, Rdh5, Recql, Rela, Relch, Relt, Repin1, Reps1, Rere, Rest, Retreg2, Retsat, Rev1, Rex1bd, Rexo5, Rfc1, Rfc3, Rfc4, Rfc5,
Rfesd, Rflnb, Rft1, Rfx1, Rfx2, Rfx3, Rfx5, Rfxap, Rgl1, Rgl2, Rgp1, Rgs10, Rgs2, Rgs6, Rgs9, Rhbdd1, Rhbdd2, Rheb, Rhot1, Ribc2, Ric3, Rimklb, Rin1, Riok2, Riox2,
Ripk4, Ripor2, Ripply2, Rlim, Rmdn1, Rmi1, Rmi2, Rmnd1, Rmnd5a, Rmp64, Rnaseh2a, Rnaseh2c, Rnasek, Rnd1, Rnf11, Rnf121, Rnf123, Rnf13, Rnf130, Rnf138, Rnf139, Rnf14, Rnf141, Rnf145, Rnf157,
Rnf167, Rnf17, Rnf185, Rnf212, Rnf220, Rnf227, Rnf32, Rnf34, Rnf38, Rnf4, Rnf40, Rnf41, Rnf44, Rnf6, Rnft1, Rnft2, Rnh1, Rnls, Rnmt, Rnpc3, Ro60, Robo1, Rock1, Rock2, Romo1,
Ror2, Rorc, Rp9, Rpa1, Rpain, Rpap1, Rpap2, Rpf2, Rpia, Rpl10a, Rpl11, Rpl13, Rpl13a, Rpl14, Rpl15, Rpl18, Rpl19, Rpl21, Rpl23a, Rpl3, Rpl30, Rpl31, Rpl32, Rpl34, Rpl35a,
Rpl36, Rpl36a, Rpl37a, Rpl7, Rpl8, Rplp0, Rplp2, Rpp38, Rprd1b, Rprd2, Rps11, Rps14, Rps20, Rps23, Rps25, Rps26, Rps6ka5, Rps6ka6, Rps6kc1, Rps6kl1, Rps8, Rps9, Rpusd4, Rrn3, Rrp1b,
Rrp7a, Rrp8, Rsad1, Rsl1d1, Rsrc1, Rtkn, Rtn2, Rufy1, Runx2, Rusf1, Rwdd3, Rxylt1, Rybp, Sacs, Sae1, Samd12, Samd15, Sap25, Sart1, Sart3, Satb2, Sav1, Saysd1, Sbf2, Sbk1,
Sbno2, Sc5d, Scaf1, Scaf11, Scaf4, Scaf8, Scara3, Scarb2, Sccpdh, Scfd2, Scg3, Scg5, Scgb2b26, Schip1, Scly, Scn1b, Scn8a, Sco1, Sco2, Scp2, Sdad1, Sdc1, Sdccag8, Sdf2l1, Sdf4,
Sdha, Sdhc, Sec14l1, Sec14l2, Sec16b, Sec23ip, Sec24a, Sec24c, Sec61a1, Sec61a2, Secisbp2, Selenok, Selenom, Selenos, Sema4b, Sema6a, Sema6d, Senp5, Senp7, Sepsecs, Septin10, Septin11, Septin2, Septin4, Septin7,
Serf1, Sergef, Serinc1, Serinc5, Serp2, Serpinb1a, Serpine1, Serpini1, Sertm1, Sesn1, Setbp1, Setd1a, Setd2, Setmar, Setx, Sez6l2, Sf1, Sf3a1, Sf3a2, Sf3b4, Sfmbt1, Sfxn2, Sgcd, Sgf29, Sgip1,
Sgk1, Sgk3, Sgms1, Sgo1, Sgpp1, Sgtb, Sh2b3, Sh2d6, Sh3bgrl2, Sh3bp1, Sh3bp5, Sh3bp5l, Shank3, Shc4, Shcbp1l, Shisa7, Shisa9, Shld2, Shmt1, Shoc2, Siae, Siah1a, Siah2, Sidt1, Sidt2,
Sigmar1, Sike1, Sil1, Sin3a, Sin3b, Sinhcaf, Sipa1l1, Sir2l1, Siral2, Sirpa, Sirt1, Sirt4, Sirt7, Siva1, Six1, Six4, Ska3, Ski, Skp1, Slc10a7, Slc16a11, Slc1a2, Slc1a4, Slc20a1, Slc22a15,
Slc24a2, Slc24a4, Slc25a1, Slc25a11, Slc25a22, Slc25a28, Slc25a31, Slc25a32, Slc25a35, Slc25a39, Slc25a4, Slc25a40, Slc25a42, Slc25a5, Slc25a51, Slc26a2, Slc27a3, Slc29a1, Slc29a3, Slc29a4, Slc2a3, Slc30a4, Slc30a7, Slc31a1, Slc33a1,
Slc35a1, Slc35a2, Slc35a4, Slc35a5, Slc35b3, Slc35e1, Slc35e2, Slc35e3, Slc35f4, Slc36a1, Slc36a4, Slc37a2, Slc38a3, Slc38a6, Slc39a10, Slc39a13, Slc39a3, Slc39a6, Slc39a9, Slc3a2, Slc40a1, Slc41a1, Slc41a2, Slc43a1, Slc44a1,
Slc47a1, Slc4a8, Slc50a1, Slc5a3, Slc60a2a, Slc66a1, Slc66a3, Slc6a16, Slc6a20b, Slc6a4, Slc6a6, Slc75a1, Slc7a1, Slc7a11, Slc7a2, Slc7a4, Slc7a6, Slc7a6os, Slc7a9, Slc8a3, Slc9a1, Slc9a2, Slco3a1, Slirp, Slit1,
Slitrk5, Slmap, Slpi, Sltm, Slx4ip, Slx9, Smad2, Smad7, Smap1, Smarcal1, Smarcc1, Smarcd2, Smc1b, Smc5, Smchd1, Smcr8, Smg1, Smg6, Smg9, Smim10l1, Smim10l2a, Smim17, Smim19, Smim30, Smok2a,
Smpd2, Smpd3, Smpd4, Smyd4, Snapc4, Snca, Snd1, Sned1, Snf8, Snn, Snorc, Snrnp200, Snrnp25, Snrnp48, Snrnp70, Snrpa1, Snrpd1, Snrpd2, Snrpd3, Snrpg, Sntb2, Sntg2, Snx1, Snx15, Snx19,
Snx5, Snx7, Snx8, Snx9, Sobp, Socs2, Socs4, Son, Sos1, Sowahc, Sox30, Sox8, Sp1, Sp140l2, Sp3, Sp4, Spa17, Spaca9, Spag4, Spart, Spast, Spata2, Spata3, Spata6l, Spats1,
Spc24, Spcs2, Spdye4b, Specc1, Spef1, Spg11, Sphk2, Spin1, Spin4, Spink10, Spint2, Spo11, Spock1, Spock2, Spon1, Spop, Sppl2a, Sppl3, Spred2, Spring1, Spryd7, Spsb4, Sptbn1, Sptlc1, Spty2d1,
Sqle, Sqstm1, Srcap, Srcin1, Srd5a1, Srd5a3, Srebf1, Srek1ip1, Srpk1, Srprb, Srr, Srrm1, Srrm3, Srrt, Srsf1, Srsf3, Srxn1, Ss18, Ssbp1, Ssbp2, Ssbp3, Ssbp4, Ssc4d, Ssmem1, Sspn,
Ssr1, Ssrp1, Ssu72, St13, St3gal3, St3gal5, St6gal2, St6galnac3, St6galnac6, St7l, St8sia4, St8sia5, Stag3, Stam2, Stard13, Stard7, Stat3, Stau1, Stc2, Steap1, Stim2, Stip1, Stk11ip, Stk16, Stk3,
Stk31, Stk35, Stmn1, Stn1, Stpg1, Stpg2, Stpg4, Strap, Strn4, Stt3b, Stx12, Stx16, Stx17, Stx4a, Stx8, Stxbp1, Stxbp2, Stxbp5, Stxbp6, Sub1, Sufu, Sugp1, Sugp2, Sulf1, Sun1,
Sun2, Supt16, Supt3, Supt4a, Supt5, Supv3l1, Surf1, Surf2, Susd1, Susd4, Suz12, Svil, Syce1, Syce2, Sycp1, Sycp2, Sycp3, Syf2, Syk, Syn3, Syncrip, Syndig1, Syne3, Syngr3, Syngr4,
Synj1, Synj2, Synpr, Syt13, Syt16, Syt3, Syt5, Szt2, Taco1, Tada1, Taf12, Taf15, Taf1d, Taf6l, Taf9, Tanc2, Taok1, Taok2, Taok3, Tap1, Tapbp, Tarbp2, Tardbp, Tas1r1, Tasor,
Tasor2, Tasp1, Tatdn2, Tax1bp3, Tbc1d12, Tbc1d17, Tbc1d19, Tbc1d22a, Tbc1d32, Tbc1d5, Tbc1d7, Tbc1d9, Tbcb, Tbcc, Tbccd1, Tbkbp1, Tbl2, Tbpl1, Tbrg1, Tcam1, Tceanc2, Tcerg1l, Tcf12, Tcf25, Tcf3,
Tcf4, Tcf7, Tcof1, Tcp1, Tcp11l1, Tcte2, Tdp2, Tdrd1, Tdrd3, Tdrd9, Tdrkh, Tecpr1, Tedc1, Tedc2, Telo2, Ten1, Tenm2, Tent4a, Tent5d, Terb1, Tesk2, Tesmin, Tet1, Tet2, Tet3,
Tex10, Tex101, Tex12, Tex14, Tex15, Tex19.1, Tex30, Tex9, Tfap2c, Tfap4, Tfb1m, Tfcp2, Tfcp2l1, Tfdp1, Tfdp2, Tfip11, Tfrc, Tgfb2, Tgfb3, Tgs1, Thap12, Thap7, Thbs3, Them4, Thg1l,
Thnsl1, Thoc1, Thra, Thsd7a, Thtpa, Thumpd1, Thumpd3, Tia1, Tial1, Ticam1, Tigd5, Timcc, Timm9, Timmdc1, Timp2, Tlcd1, Tlcd3a, Tle1, Tle3, Tle4, Tlk2, Tln1, Tlnrd1, Tm7sf2, Tm9sf2,
Tm9sf3, Tmbim4, Tmco1, Tmed2, Tmed3, Tmed7, Tmem106c, Tmem109, Tmem116, Tmem120b, Tmem126b, Tmem131, Tmem131l, Tmem132a, Tmem135, Tmem161b, Tmem167, Tmem167b, Tmem168, Tmem175, Tmem176a, Tmem176b, Tmem179b, Tmem181a, Tmem184b,
Tmem184c, Tmem186, Tmem198b, Tmem203, Tmem209, Tmem214, Tmem222, Tmem230, Tmem25, Tmem263, Tmem266, Tmem267, Tmem271rt, Tmem42, Tmem43, Tmem44, Tmem50a, Tmem59, Tmem63a, Tmem65, Tmem68, Tmem70, Tmem80, Tmem87a, Tmem94,
Tmem97, Tmf1, Tmod2, Tmtc3, Tmtc4, Tmub1, Tmub2, Tmx1, Tmx4, Tnfaip3, Tnip2, Tnpo1, Tnpo3, Tob1, Tob2, Tomm20, Tomm22, Tomm40, Top1, Top1mt, Top3a, Top3b, Top6bl, Topbp1, Tor1aip1,
Tor1aip2, Tox, Tox2, Tpgs1, Tpmt, Tpp2, Tpr, Tpra1, Tprn, Tra2b, Traf5, Tram1, Tram2, Trank1, Trappc10, Trappc12, Trappc4, Trappc5, Trappc6b, Trappc9, Trdmt1, Triap1, Trib2, Trim17, Trim27,
Trim28, Trim3, Trim35, Trim41, Trim44, Trim58, Trim67, Trim7, Trim9, Trip12, Trip13, Trip4, Trit1, Trmo, Trmt10a, Trmt10c, Trmt112, Trmt5, Trmt61a, Trmt9b, Trmu, Trnau1ap, Trnt1, Troap, Trp53inp2,
Trp53rka, Trp53rkb, Trpm7, Trpm8, Trrap, Trub1, Tsc1, Tsc22d1, Tsen15, Tsen34, Tsfm, Tsg101, Tsnax, Tspan11, Tspan12, Tspan5, Tspoap1, Tssc4, Tssk6, Tst, Tstd2, Ttc13, Ttc14, Ttc16, Ttc17,
Ttc19, Ttc21a, Ttc21b, Ttc28, Ttc3, Ttc33, Ttc34, Ttc9, Ttc9b, Tti1, Ttll8, Ttyh1, Ttyh3, Tuba4a, Tuba8, Tube1, Tubg2, Tubgcp3, Tubgcp4, Tubgcp6, Tulp4, Tusc1, Tut4, Tvp23b, Twnk,
Txlna, Txndc11, Txndc15, Txndc17, Txnip, Txnl4a, Txnl4b, Txnrd2, Tyms, Tyw5, Tzmp1, U2af2, U2surp, Uba6, Ubald1, Ubap2, Ubb, Ubc, Ube2a, Ube2d2a, Ube2e2, Ube2e3, Ube2g2, Ube2m, Ube2q1,
Ube2q2, Ube2t, Ube2v1, Ube3a, Ube3d, Ubfd1, Ubl4a, Ubl7, Ubn1, Ubn2, Ubqln1, Ubqln4, Ubr4, Ubr5, Ubxn1, Ubxn10, Ubxn2a, Ubxn6, Ubxn8, Uchl5, Uck1, Ufd1, Ufl1, Ufsp2, Ugdh,
Uggt1, Uggt2, Ugp2, Ugt8a, Uhrf1, Uhrf2, Ulk2, Umps, Unc119, Unc13b, Unc50, Unc5b, Unc79, Uqcc1, Uqcc2, Uqcc4, Uqcc6, Uqcrh, Urgcp, Usb1, Use1, Usp10, Usp16, Usp2, Usp21,
Usp28, Usp3, Usp31, Usp34, Usp35, Usp36, Usp37, Usp4, Usp40, Usp43, Usp45, Usp47, Usp48, Usp53, Usp6nl, Usp8, Utp23, Utp25, Uvssa, Uxs1, Vamp2, Vamp4, Vangl2, Vapa, Vash1,
Vav2, Vcpip1, Vcpkmt, Vgll4, Vhl, Vipr2, Virma, Vkorc1, Vma12, Vmn1r4, Vmn1r87, Vmn2r104, Vopp1, Vpreb1a, Vps13b, Vps16, Vps25, Vps26a, Vps28, Vps29, Vps36, Vps37b, Vps4b, Vps51, Vrk3,
Vsnl1, Vstm2b, Vta1, Vti1b, Vwa3b, Vwa8, Vwc2, Wac, Wars1, Washc2, Washc5, Wbp1, Wdfy1, Wdhd1, Wdr11, Wdr18, Wdr25, Wdr26, Wdr3, Wdr31, Wdr36, Wdr38, Wdr41, Wdr47, Wdr5b,
Wdr6, Wdr62, Wdr73, Wdr76, Wdr81, Wdr82, Wdr90, Wdr93, Whrn, Wipf2, Wiz, Wnt11, Wsb1, Wscd2, Wtap, Wwtr1, Xbp1, Xkr4, Xndc1, Xntrpc, Xpa, Xpnpep3, Xpo1, Xpo4, Xpo6,
Xpo7, Xrcc3, Xrcc4, Xrcc5, Xrn2, Xrra1, Xtbd1, Yap1, Yars2, Ybx1, Yjefn3, Ylpm1, Yod1, Yrdc, Ythdf2, Ywhae, Ywhah, Ywhaq, Zbed6, Zbtb10, Zbtb14, Zbtb18, Zbtb21, Zbtb22, Zbtb24,
Zbtb25, Zbtb26, Zbtb32, Zbtb35, Zbtb38, Zbtb40, Zbtb43, Zbtb44, Zbtb45, Zbtb6, Zbtb7b, Zbtb7c, Zbtb8os, Zbtb9, Zc3h11a, Zc3h12a, Zc3h12c, Zc3h13, Zc3h15, Zc3h6, Zc3h7a, Zc3h8, Zc3hav1, Zc3hav1l, Zcchc10,
Zcchc17, Zcwpw1, Zdhhc17, Zdhhc21, Zdhhc24, Zdhhc4, Zdhhc6, Zeb1, Zfand4, Zfas1, Zfp101, Zfp110, Zfp12, Zfp13, Zfp143, Zfp146, Zfp148, Zfp202, Zfp219, Zfp235, Zfp236, Zfp24, Zfp248, Zfp26, Zfp280b,
Zfp280c, Zfp280d, Zfp281, Zfp286, Zfp292, Zfp335, Zfp341, Zfp346, Zfp354a, Zfp354c, Zfp367, Zfp369, Zfp36l2, Zfp37, Zfp382, Zfp384, Zfp385b, Zfp39, Zfp395, Zfp407, Zfp41, Zfp422, Zfp438, Zfp451, Zfp454,
Zfp457, Zfp473, Zfp523, Zfp524, Zfp532, Zfp551, Zfp553, Zfp558, Zfp57, Zfp58, Zfp583, Zfp592, Zfp605, Zfp606, Zfp617, Zfp619, Zfp62, Zfp623, Zfp628, Zfp637, Zfp64, Zfp641, Zfp644, Zfp646, Zfp65,
Zfp655, Zfp668, Zfp672, Zfp692, Zfp707, Zfp708, Zfp709, Zfp740, Zfp748, Zfp771, Zfp799, Zfp800, Zfp808, Zfp82, Zfp830, Zfp84, Zfp872, Zfp879, Zfp882, Zfp9, Zfp94, Zfp945, Zfp948, Zfp958, Zfp963,
Zfp974, Zfp976, Zfp992, Zfyve16, Zfyve21, Zfyve27, Zgpat, Zhx1, Zhx3, Zkscan2, Zkscan5, Zkscan6, Zkscan8, Zmat3, Zmiz2, Zmpste24, Zmym5, Zmym6, Zmynd11, Zmynd12, Zmynd8, Znfx1, Znhit1, Znhit3, Znhit6,
Znrf2, Zpbp, Zpbp2, Zpr1, Zranb1, Zranb2, Zscan12, Zscan2, Zscan21, Zscan22, Zscan29, Zswim6, Zswim7, Zswim9, Zup1, Zyx
